Cell type: Canonical biliary, Liver
Species: Mus musculus
Database: singleCellBase
Papers: Inflammatory Cytokine TNFalpha Promotes the Expansion of Primary Hepatocytes in 3D Culture
Tissue: Liver

Markers, PMID 30500539 (6):
- Aqp1 (aquaporin 1)
- Aqp4 (aquaporin 4)
- Cldn7 (claudin 7)
- Epcam (epithelial cell adhesion molecule)
- Krt19 (keratin 19)
- Krt7 (keratin 7)
